Gene list: Mitochondrial complex IV deficiency
Species: Homo sapiens
Database: Enrichr library Rare Diseases GeneRIF Gene Lists
Set type: genes associated with a disease
Resource: https://www.ncbi.nlm.nih.gov/gene/about-generif

Genes (117):
- OPA1 (OPA1 mitochondrial dynamin like GTPase)
- TRIT1 (tRNA isopentenyltransferase 1)
- COA8 (cytochrome c oxidase assembly factor 8)
- ESR2 (estrogen receptor 2)
- MT-CO1 (mitochondrially encoded cytochrome c oxidase I)
- COX5A (cytochrome c oxidase subunit 5A)
- COA3 (cytochrome c oxidase assembly factor 3)
- AFG3L2 (AFG3 like matrix AAA peptidase subunit 2)
- COX14 (cytochrome c oxidase assembly factor COX14)
- CCS (copper chaperone for superoxide dismutase)
- PET117 (PET117 cytochrome c oxidase chaperone)
- NDUFAF1 (NADH:ubiquinone oxidoreductase complex assembly factor 1)
- COA5 (cytochrome c oxidase assembly factor 5)
- ACTN3 (actinin alpha 3)
- COX16 (cytochrome c oxidase assembly factor COX16)
- TFAM (transcription factor A, mitochondrial)
- COXFA4 (cytochrome c oxidase associated subunit FA4)
- AIFM1 (apoptosis inducing factor mitochondria associated 1)
- COA6 (cytochrome c oxidase assembly factor 6)
- BECN1 (beclin 1)
- ECHS1 (enoyl-CoA hydratase, short chain 1)
- MARS2 (methionyl-tRNA synthetase 2, mitochondrial)
- COQ8A (coenzyme Q8A)
- LRPPRC (leucine rich pentatricopeptide repeat containing)
- MT-TA (mitochondrially encoded tRNA alanine)
- NARS2 (asparaginyl-tRNA synthetase 2, mitochondrial)
- SLC39A8 (solute carrier family 39 member 8)
- MT-ATP6 (mitochondrially encoded ATP synthase 6)
- SOD1 (superoxide dismutase 1)
- SRXN1 (sulfiredoxin 1)
- NDUFS1 (NADH:ubiquinone oxidoreductase core subunit S1)
- PPARGC1A (PPARG coactivator 1 alpha)
- MT-TL1 (mitochondrially encoded tRNA leucine 1 (UUA/G))
- ACAD9 (acyl-CoA dehydrogenase family member 9)
- SURF1 (SURF1 cytochrome c oxidase assembly factor)
- AARS1 (alanyl-tRNA synthetase 1)
- MMUT (methylmalonyl-CoA mutase)
- MT-CO3 (mitochondrially encoded cytochrome c oxidase III)
- TP53 (tumor protein p53)
- TACO1 (translational activator of cytochrome c oxidase I)
- TIMM50 (translocase of inner mitochondrial membrane 50)
- COX7A1 (cytochrome c oxidase subunit 7A1)
- COX6C (cytochrome c oxidase subunit 6C)
- HADHA (hydroxyacyl-CoA dehydrogenase trifunctional multienzyme complex subunit alpha)
- PKM (pyruvate kinase M1/2)
- COX18 (cytochrome c oxidase assembly factor COX18)
- SUOX (sulfite oxidase)
- SNCA (synuclein alpha)
- COX20 (cytochrome c oxidase assembly factor COX20)
- ATP5PF (ATP synthase peripheral stalk subunit F6)
- RNR2 (RNA, ribosomal 45S cluster 2)
- COX19 (cytochrome c oxidase assembly factor COX19)
- SLIRP (SRA stem-loop interacting RNA binding protein)
- MT-TR (mitochondrially encoded tRNA arginine)
- MT-CYB (mitochondrially encoded cytochrome b)
- TSFM (Ts translation elongation factor, mitochondrial)
- SCO2 (synthesis of cytochrome C oxidase 2)
- MFN2 (mitofusin 2)
- POR (cytochrome p450 oxidoreductase)
- MT-ND1 (mitochondrially encoded NADH dehydrogenase 1)
- PPRC1 (PPARG related coactivator 1)
- CHCHD10 (coiled-coil-helix-coiled-coil-helix domain containing 10)
- COX10 (cytochrome c oxidase assembly factor heme A:farnesyltransferase COX10)
- SMIM20 (small integral membrane protein 20)
- TYMP (thymidine phosphorylase)
- MTO1 (mitochondrial tRNA translation optimization 1)
- GFER (growth factor, augmenter of liver regeneration)
- MT-TK (mitochondrially encoded tRNA lysine)
- PET100 (PET100 cytochrome c oxidase chaperone)
- NDUFA13 (NADH:ubiquinone oxidoreductase subunit A13)
- COX17 (cytochrome c oxidase copper chaperone COX17)
- BCS1L (BCS1 ubiquinol-cytochrome c reductase complex chaperone)
- MICOS13 (mitochondrial contact site and cristae organizing system subunit 13)
- COX8A (cytochrome c oxidase subunit 8A)
- UQCRC2 (ubiquinol-cytochrome c reductase core protein 2)
- CEP89 (centrosomal protein 89)
- MT-TF (mitochondrially encoded tRNA phenylalanine)
- FXN (frataxin)
- CEBPB (CCAAT enhancer binding protein beta)
- RRM2B (ribonucleotide reductase regulatory TP53 inducible subunit M2B)
- PLCE1 (phospholipase C epsilon 1)
- MT-TS1 (mitochondrially encoded tRNA serine 1 (UCN))
- MTFMT (mitochondrial methionyl-tRNA formyltransferase)
- DYSF (dysferlin)
- PUS1 (pseudouridine synthase 1)
- MT-CO2 (mitochondrially encoded cytochrome c oxidase II)
- CHKB (choline kinase beta)
- YARS2 (tyrosyl-tRNA synthetase 2)
- FASTKD2 (FASTK mitochondrial RNA regulator 2)
- POLG (DNA polymerase gamma, catalytic subunit)
- ETFDH (electron transfer flavoprotein dehydrogenase)
- TWNK (twinkle mtDNA helicase)
- RELA (RELA proto-oncogene, NF-kB subunit)
- CARS2 (cysteinyl-tRNA synthetase 2, mitochondrial)
- TMEM70 (transmembrane protein 70)
- COX6B1 (cytochrome c oxidase subunit 6B1)
- ATP7A (ATPase copper transporting alpha)
- SMN1 (survival of motor neuron 1, telomeric)
- CMC1 (C-X9-C motif containing 1)
- MT-ND5 (mitochondrially encoded NADH dehydrogenase 5)
- MRPL44 (mitochondrial ribosomal protein L44)
- EXOSC3 (exosome component 3)
- CERS6 (ceramide synthase 6)
- FTMT (ferritin mitochondrial)
- MCUR1 (mitochondrial calcium uniporter regulator 1)
- COX6A1 (cytochrome c oxidase subunit 6A1)
- SLC25A27 (solute carrier family 25 member 27)
- C1QBP (complement C1q binding protein)
- SCO1 (synthesis of cytochrome C oxidase 1)
- PPARGC1B (PPARG coactivator 1 beta)
- COX15 (cytochrome c oxidase assembly factor COX15)
- NDUFAF5 (NADH:ubiquinone oxidoreductase complex assembly factor 5)
- LYRM4 (LYR motif containing 4)
- COX4I1 (cytochrome c oxidase subunit 4I1)
- COA7 (cytochrome c oxidase assembly factor 7)
- GFM1 (G elongation factor mitochondrial 1)
- ATP5MG (ATP synthase membrane subunit g)
